Gm11574
Mus musculus, miEAA, NPInter mature

microRNAs (2):
- mmu-miR-490-3p
- mmu-miR-138-5p
